Gene list: PMC1236696__F1
Species: Homo sapiens
Database: Harmonizome dataset PFOCR Pathway Figure Associations 2024
Description: IKK/NFKB signaling pathways (Pathway Figure Optical Character Recognition, )
Study: PMC1236696
Link: https://pfocr.wikipathways.org/figures/PMC1236696__F1.html
Set type: pathway
Association: protein-pathway associations extracted from figures in published literature
Measurement: association by literature curation

Genes (7):
IL1B, LTBR, RXRA, RELB, IRF3, ICAM1, VCAM1
